protein-arginine deiminase activity
Xenopus laevis, Gene Ontology annotations

Catalysis of the reaction: H2O + L-arginyl-[protein] = L-citrullyl-[protein] + NH4+, resulting in citrullination of the target protein. This reaction is calcium-dependent.

Identifier: GO:0004668
Parent terms: is a hydrolase activity, acting on carbon-nitrogen (but not peptide) bonds, in linear amidines
Aspect: molecular function
Evidence codes: IEA electronic annotation

Genes annotated directly (2):
- padi4.S (peptidyl arginine deiminase 4 S homeolog): enables, IEA
- padi2.S (peptidyl arginine deiminase 2 S homeolog): enables, IEA
